microRNA set: positive regulation of cell development
Species: Homo sapiens
Database: miEAA, miRPathDB GO Biological process mature

microRNAs (34):
- hsa-miR-199a-3p
- hsa-miR-29b-3p
- hsa-miR-9-5p
- hsa-miR-203a-3p
- hsa-miR-125a-5p
- hsa-miR-185-5p
- hsa-miR-21-5p
- hsa-miR-34a-5p
- hsa-miR-200a-3p
- hsa-miR-205-5p
- hsa-miR-1-3p
- hsa-miR-146a-5p
- hsa-miR-126-3p
- hsa-miR-153-3p
- hsa-miR-128-1-5p
- hsa-miR-6836-5p
- hsa-miR-6132
- hsa-miR-214-3p
- hsa-miR-144-3p
- hsa-miR-204-5p
- hsa-miR-29a-3p
- hsa-miR-29c-3p
- hsa-miR-128-3p
- hsa-miR-224-5p
- hsa-miR-135a-5p
- hsa-miR-96-5p
- hsa-miR-200b-3p
- hsa-miR-429
- hsa-miR-101-3p
- hsa-miR-604
- hsa-miR-574-3p
- hsa-miR-218-5p
- hsa-miR-200c-3p
- hsa-miR-223-3p
